Gene set: heavy ion exposure
Species: Homo sapiens
Database: Enrichr library Enrichr Users Contributed Lists 2020
Set type: gene lists contributed by users
Resource: https://maayanlab.cloud/Enrichr

Genes (14):
NFKB2 MAP2K6 BIRC3 NFKBIA CXCL3 CCL2 CD83 CXCL10 NFKB1 CXCL2 TNF CXCL1 IRF1 VCAM1
